Organism: Sus scrofa
Source: miEAA, miRBase Seed family mature

microRNAs (1):
ssc-miR-1224

microRNA set: ACCUCCU
